Organism: Macaca mulatta
Source: Gene Ontology annotations
Aspect: biological process
Evidence codes: IEA electronic annotation

Genes annotated directly (1):
- SNCA (synuclein alpha): involved in, IEA

GO term: negative regulation of dopamine uptake involved in synaptic transmission
Any process that stops, prevents, or reduces the frequency, rate or extent of the directed movement of dopamine into a presynaptic neuron or glial cell.
Identifier: GO:0051585
Synonyms: down regulation of dopamine uptake involved in synaptic transmission; down-regulation of dopamine uptake involved in synaptic transmission; downregulation of dopamine uptake involved in synaptic transmission; negative regulation of dopamine import involved in synaptic transmission
Parent terms: is a negative regulation of neurotransmitter uptake; is a regulation of dopamine uptake involved in synaptic transmission
Regulates: negatively regulates dopamine uptake involved in synaptic transmission
